Organism: Homo sapiens
Source: Gene Ontology annotations
Aspect: biological process
Evidence codes: IBA biological aspect of ancestor

Genes annotated directly (2):
- PROM1 (prominin 1): involved in, IBA
- PROM2 (prominin 2): involved in, IBA

Further genes annotated to more specific terms (4):
- NHERF1 (NHERF family PDZ scaffold protein 1)
- EZR (ezrin)
- FXYD5 (FXYD domain containing ion transport regulator 5)
- ESPN (espin)

GO term: microvillus organization
A process that is carried out at the cellular level which results in the assembly, arrangement of constituent parts, or disassembly of a microvillus, a thin cylindrical membrane-covered projection on the surface of a cell.
Identifier: GO:0032528
Synonyms: microvillus organisation
Parent terms: is a plasma membrane bounded cell projection organization
Child terms with annotated genes: microvillus assembly (4)
